GO0046688 response to copper ion
Homo sapiens, miEAA, miRWalk GO mature

microRNAs (75):
- hsa-miR-92a-3p
- hsa-miR-20a-5p
- hsa-miR-1256
- hsa-miR-17-3p
- hsa-miR-200b-3p
- hsa-miR-24-3p
- hsa-miR-663a
- hsa-miR-29b-3p
- hsa-miR-451a
- hsa-miR-26a-5p
- hsa-miR-146b-5p
- hsa-let-7a-5p
- hsa-miR-136-5p
- hsa-miR-27b-3p
- hsa-miR-98-5p
- hsa-miR-200c-3p
- hsa-miR-21-5p
- hsa-miR-124-3p
- hsa-miR-181c-5p
- hsa-miR-34b-5p
- hsa-miR-96-5p
- hsa-miR-195-5p
- hsa-miR-30c-5p
- hsa-miR-429
- hsa-miR-26b-5p
- hsa-miR-616-5p
- hsa-miR-7-5p
- hsa-miR-31-5p
- hsa-miR-34b-3p
- hsa-miR-146a-5p
- hsa-miR-34c-5p
- hsa-miR-9-5p
- hsa-miR-210-3p
- hsa-miR-17-5p
- hsa-miR-182-5p
- hsa-miR-148a-3p
- hsa-miR-103a-3p
- hsa-miR-449a
- hsa-miR-365a-3p
- hsa-miR-125a-5p
- hsa-miR-378a-3p
- hsa-miR-296-5p
- hsa-miR-181b-5p
- hsa-miR-197-3p
- hsa-miR-196b-5p
- hsa-miR-193b-3p
- hsa-miR-590-3p
- hsa-miR-192-5p
- hsa-miR-148b-3p
- hsa-miR-375-3p
- hsa-miR-125b-5p
- hsa-miR-24-2-5p
- hsa-miR-155-5p
- hsa-miR-153-3p
- hsa-miR-27a-3p
- hsa-miR-221-3p
- hsa-miR-615-3p
- hsa-miR-377-3p
- hsa-miR-16-5p
- hsa-miR-204-5p
- hsa-miR-181a-5p
- hsa-miR-630
- hsa-miR-130b-3p
- hsa-miR-34a-5p
- hsa-miR-215-5p
- hsa-miR-335-5p
- hsa-miR-181d-5p
- hsa-miR-15a-5p
- hsa-miR-222-3p
- hsa-miR-29c-3p
- hsa-miR-143-3p
- hsa-miR-1-3p
- hsa-miR-15b-5p
- hsa-miR-191-5p
- hsa-miR-29a-3p
